# ERG 20517297 ChIP-Seq VCAP Human

Organism: Homo sapiens
Source: Enrichr library ChEA 2022
Set type: target genes near binding peaks of a transcription factor in ChIP experiments
Resource: https://maayanlab.cloud/chea3/

Genes (853):
ZNF566, RPP14, EHD1, SPAG1, FAM149A, ENGASE, ZBTB6, ERAL1, OXR1, MTFR1, ARHGEF37, HOOK1, INSIG1, TRAF3, VAV2, ITSN1, PNKP, BTNL8, GAPDH, BTBD2, NXPH1, OTOF, UBE2Q1, GIMAP1, DPH1,
POP1, CTSW, KLK2, VOPP1, TMEM38B, ZBTB44, KLHL9, KCNQ3, PPTC7, CDC42EP2, DNAJC7, PRDM15, TRPC4, OR4D9, PHLDA2, TBX3, UBE2G2, VASH1, PIGU, LEPROTL1, DSPP, LRRFIP2, GUCY2D, PSMG1, ZSCAN2,
IDI1, PC, TBK1, MDFIC, CATSPER1, SHPRH, ZNF746, SPTLC3, TRPS1, ACTR8, EFEMP2, CPD, CHST10, RGS20, ITPRIPL1, FBXW11, SCAI, PTN, ZNF462, RERG, PARP11, OPCML, FOSL1, RPS17, GFPT1,
MMAB, TMPRSS5, ARHGAP25, NRF1, SMTNL1, FAM110A, KCTD2, ZC3H10, NDUFA12, MS4A1, ALDOC, OR6C65, SLC75A1, TSGA10IP, LRP12, ZMAT3, AGPAT3, TYW2, SPDYC, ANKRD34C, PSMD6, ZNF654, CRB2, ELL2, CXCL3,
NKX2-2, HEMK1, ZNF688, SLC25A30, KIF19, SPRR2A, DNALI1, NAPEPLD, PKNOX1, NDUFV3, SPPL2A, CSN3, PTTG2, EFR3A, MTHFD2L, LPIN1, STARD3NL, KCNK7, KRTAP21-3, SLC22A11, CLIC6, PAIP1, EIF3L, CXCL2, WLS,
TM6SF1, CAPN1, TUBA1C, UEVLD, SLC24A1, AFAP1L1, CDK5RAP2, STATH, GAL3ST3, FRZB, SEMG2, CST6, LETMD1, C8B, LRRN4, MDM2, SNCA, HSD17B13, DEFB132, PPM1A, DEFB127, ZNF341, NMNAT3, CDC26, FAM78A,
LRGUK, LRRC49, LDHAL6B, RASD1, IGFL1, LNPEP, ZNF706, OR9A2, KRT35, DSC2, SEPHS2, PITPNM3, MED24, MAPK8IP1, TXN, GBE1, SLC35C1, SPRR4, TXNDC8, KLHL34, CHDH, TTC21A, NR2E3, NDUFA8, PPARA,
BACE2, KCTD16, ERMP1, NBPF15, SNTA1, SPACA3, UBE2Q2, PIGP, ASNSD1, SPIN4, SLC12A8, POLDIP2, ZBTB7B, KRT18, EVI2A, NETO1, SPESP1, TTC23, CYP4V2, SLC6A16, RPL30, ARG2, SHROOM3, SNX22, TIMM10,
LCE1B, SIGLEC6, KDM2A, EDEM3, SPRR2G, OR10G2, REEP5, DLX1, TIPIN, MBNL1, DCAF4, CHRNA2, ATP6V1H, KCNJ5, OR8K1, GAST, MYO9A, OSBPL3, LCK, NCOA2, CCDC93, RTP1, RNASE11, TXNL1, ATP7A,
CC2D2A, EIF4ENIF1, COX8A, SLC38A3, PHLDB1, TLCD1, USP19, LMX1B, KCNS2, SLC22A25, GMPPA, SYT12, CYP1A2, HAPLN3, SLC26A7, TSPAN16, CAV1, TAOK3, PLCB3, NR1H4, KRT5, SAMSN1, NLRP11, TRNT1, MARK2,
MYO3B, PHF12, KLHL8, ASXL3, TPRKB, POLG2, URGCP, SPINK1, PRRX2, RBM4B, TRIM8, PLEKHA2, ST7, ATAD5, RNASEH2A, MMP7, PDIA4, UGT1A3, SLFN12, ANGPTL1, CREM, LGTN, MRPL49, ZNF599, SPRR2F,
PKHD1L1, TLE3, SLC30A8, G0S2, FAM133B, ZNF565, LELP1, E2F3, DLG2, TBC1D3B, RGP1, FABP9, RPS3, PUF60, VEGFB, OR2Y1, SESN3, MRPL11, RANBP3L, DDX54, SERTAD2, SIGLEC10, IQGAP2, HHLA1, B3GALT1,
HSPA9, ACO2, LTBP3, B9D1, CMTM7, KCNJ3, NEDD1, CACNA1S, ERP29, HNF4A, PLEKHG4B, SEMA6A, RERE, EDEM2, PSMA2, TDO2, ZNF740, ZNF665, ALG1L2, RASGRP2, SF1, SCAMP2, SLC22A17, MAT2B, SOCS3,
ARF5, TMEM132E, LBH, UQCRC1, SDCBP, PEG3, ARHGEF7, PPIP5K1, HMX2, SCGB1A1, BTNL3, BMP10, HEBP1, ZNF468, LAMC2, RANBP2, SLC38A2, AQP9, RNF222, KRTAP25-1, GNL2, RC3H2, DYRK1A, NSD1, RUFY1,
SMCP, KLHL5, NPTX1, DPEP3, SLC46A1, SLFN12L, BANF1, SPATS2L, TEX14, TMEM200B, RAB2B, CARNS1, SBK2, SLC13A2, EXOSC1, AKAP8, RBM18, TMEM176B, ZNF304, CACNA1C, TIPARP, CARD16, SPNS3, CDC42EP4, CEP164,
TBC1D13, SPRR3, MUSK, ENPP2, LARS2, MVK, TOR1A, OR1K1, MIB1, ABI3, NEDD9, TIAM1, KPNA7, TRRAP, HMGN1, FCAR, PDS5A, GNPDA2, OR2V2, CYP24A1, SPARC, NALCN, MGAT1, NDRG1, SOD1,
HMGN2, SCNN1B, PSMC6, UCK2, MAFA, BNIPL, DHRS13, CREB5, ANTXR1, ZFAT, MTHFD2, CTNNB1, OR52I1, ZC3HAV1L, S100A4, FFAR3, ELMOD2, TRIM62, HYAL4, EID1, ANGPT1, GNG10, HERC1, OR4Q3, ANKRD42,
MEIS1, MFAP4, GOSR1, IL10RB, PTX4, LAMA5, XKR3, SNAPC5, MYH3, OR10G3, ABHD2, ASZ1, MAN1A2, NFIB, HSPA13, PSMB5, NGLY1, SPATA6, GNB3, CXCL10, POLA2, RCC1, OMG, DEFB114, VCP,
ZNF502, ADD3, DCD, POU5F1B, CELA1, OR4L1, KRTAP13-1, ADAM22, RALY, PGK2, CTU1, AK3, MACROD1, SIPA1, SPTBN2, CDV3, CEP290, MED17, GPLD1, CCL7, KRT1, OR1L4, TXK, GRHL2, UAP1,
STAU2, FREM3, TACC1, PDCD7, ETHE1, OAZ3, NRXN2, SCN1A, CDKAL1, KLK7, OPN1LW, CCNDBP1, CNOT2, PTPN22, SEC22C, RASA2, CHGB, DCAKD, ZDHHC24, ESRP1, KRTAP10-3, BAALC, CCDC54, ZKSCAN4, UGT2A2,
FEZF2, OVOL1, ADA, PTGER4, GLIS3, ANKRD17, CYP7B1, P2RY12, GPRC5D, RAB27A, EGLN1, NOL6, BMP2K, SLC38A1, RAB8B, SIRPB1, GSDMC, TPTE2, IGFBP1, OR51S1, UBE2L6, MYO1A, FBP1, TBKBP1, CXCL6,
SLC25A20, CHST13, SYCE2, KLF16, ZNF718, PMCH, LPIN2, DPPA4, OR8D1, GLCCI1, GOLGA4, PSKH1, TRIM75, KIF24, SLC2A3, RNPEP, ZNF224, XRCC1, MRGPRD, OGDH, ROCK1, KRTAP20-4, XPC, RALGAPA2, C2CD2,
GLT1D1, ZSCAN16, KIF2A, NAA15, CALML5, FAM181A, KRT6C, PRSS1, BBX, MRPL33, SLC4A2, GLI3, ACSL1, COPZ1, ZNF766, MATN3, PLAG1, CRYBA1, LYPLA1, THBS2, TMPRSS11A, ZNF592, IFT25, WNT3A, AP2A2,
CRYZL1, CLEC1A, MAGOHB, DLGAP5, ARHGDIB, RGS22, GPR137, CTR9, MAD2L1BP, ZSCAN18, ARL2, TMEM97, CBY1, SHISA7, IPMK, PLCB4, GPHN, PLAT, GUCY1A2, VWA2, CD164, ZNF225, CALR3, COL23A1, CDS1,
UGT1A10, TP53BP2, TMPRSS13, GUK1, MRPL38, CNRIP1, SNX32, DSCC1, DRD2, ZNF234, RELA, MAP3K11, STX16, RPL22, BLMH, TAS2R5, BTD, KRT13, NACAD, OSBPL9, LIN28A, ACO1, NUAK2, PAG1, OSMR,
MRAP, FES, TIMCC, NDUFS8, TACO1, USP13, SLC25A17, RBM4, ETV5, RAB2A, KRT32, FAM181B, FABP5, B3GALT5, RGS14, CTXN2, BCL2L14, PSKH2, KRTAP5-5, RNLS, TADA3, ZMYND12, TMF1, DHRS1, OR10AD1,
CALU, EFCAB8, DYM, ZNF71, GPR143, RBM25, CHERP, HOXD12, DUSP1, EPS15L1, EFNA1, PIGT, NUCB1, ARF4, SLC22A10, RXFP2, CDK13, MRPS11, GSC2, ERLIN2, TNFSF13B, SLC7A1, SAMD14, STIP1, CNIH3,
DNAJC8, ST3GAL1, LCE3C, CTBP1, HOXA4, CTCFL, DBP, OTUD6B, OR1F1, TCP10L, CDKL2, TKT, SPRR2D, UBOX5, KRTAP10-1, SNX21, INPP1, CCDC33, COL22A1, ENTPD3, ABHD13, FAM47E, ZFPL1, DNAH12, NKIRAS1,
MYL12A, VPS13B, OR6C3, COL4A1, PPP2R5B, PRRX1, FAM149B1, SUPT4H1, SLC5A7, IRS2, POTEF, NDUFA5, ECE2, LENEP, ZNF616, SNX15, CAV3, PON3, LCA5, PHPT1, SLBP, NDUFB1, STBD1, CLPB, SYNGR2,
MYBPC1, KPRP, FRAT1, F11, GTPBP2, UBR5, KRT2, EXOSC9, RHCG, AFG2A, ERCC8, DCTN3, CLIP2, AGBL4, RIN2, KRTAP23-1, INO80, PSG8, SNAPC3, KRTAP21-2, CTNND2, HFE, KLF17, ENPP7, ENY2,
HEMK2, OLA1, ADAMTS12, GPR152, SLC28A1, KCND2, PPP1R3C, CD248, CCDC51, CDCA5, TTC36, MOS, SPTA1, TMTC3, NDUFB8, KCTD6, CTSF, BAX, HIP1R, PIAS3, MYD88, LENG8, TMEM70, ATG16L2, LONRF2,
GLB1, GDF11, WDR4, HNRNPUL2, NOX5, PPBP, MRPL1, ULK4, PAPPA, HAO1, FERMT3, MYEF2, SCARA5, OR6C70, AQP2, CLDN8, TMEM8B, APP, SLC17A4, VCF1, DNASE2B, VMAC, IRF5, TECTA, RASSF6,
MPPED2, COG2, PITPNM1, PIK3C2B, ZSCAN23, ZFAND6, TPCN2, CPEB4, MAP4, AFM, SPRR2E, HRK, GFRA3, GSTO2, CAV2, SUZ12, MSTN, FABP4, NUP155, SEMA3B, SPATA9, PEX7, ICMT, KRTAP26-1, PSMG4,
ARSK, SPRR1A, SEL1L3, RAB5A, NKX6-1, SEC13, LINGO1, PCP4, SCRT2, AGBL1, DBX2, PRKG1, KAZALD1, UCP1, SIGLEC14, TMEM17, OR10K1, ECT2L, PSMA4, CEP192, ZNF579, ITGB8, TAL2, HESX1, CNTLN,
SLC35B4, ARMC2, IGF1R

Study: PMID:20517297
